microRNA set: GO0031264 death inducing signaling complex
Species: Homo sapiens
Database: miEAA, miRWalk GO mature

microRNAs (16):
hsa-let-7a-5p, hsa-miR-1-3p, hsa-miR-106a-5p, hsa-miR-146a-5p, hsa-miR-155-5p, hsa-miR-15b-5p, hsa-miR-19b-1-5p, hsa-miR-21-5p, hsa-miR-26a-5p, hsa-miR-26b-5p, hsa-miR-27a-3p, hsa-miR-346, hsa-miR-504-5p, hsa-miR-512-3p, hsa-miR-7-5p, hsa-miR-98-5p
